Organism: Caenorhabditis elegans
Source: WormEnrichr library Anatomic Associations WormBase 2018
Set type: genes associated with an anatomical structure

Genes (20):
unc-103, plc-3, unc-29, etr-1, plx-1, ace-1, egl-8, gsa-1, unc-45, unc-38, tni-3, unc-63, egl-5, gar-3, lev-11, acr-16, itr-1, unc-55, smp-1, unc-43

Set: spicule protractor muscle(WBbt:0005826)
